Organism: Rattus norvegicus
Source: Gene Ontology annotations
Aspect: biological process
Evidence codes: IDA direct assay; IEA electronic annotation; ISO sequence orthology; ISS sequence or structural similarity

Genes annotated directly (5):
- Apoh (apolipoprotein H): involved in, ISO
- Lipc (lipase C, hepatic type): involved in, IDA PMID:7897313
- Lpl (lipoprotein lipase): involved in, ISS; ISO
- Apoa4 (apolipoprotein A4): involved in, IEA; ISO
- Apoc2 (apolipoprotein C2): involved in, ISO

GO term: chylomicron remodeling
The acquisition, loss or modification of a protein or lipid within a chylomicron, including the hydrolysis of triglyceride by lipoprotein lipase and the subsequent loss of free fatty acid.
Identifier: GO:0034371
Synonyms: chylomicron remodelling
Parent terms: is a triglyceride-rich lipoprotein particle remodeling
